neurodevelopmental disorder with cardiomyopathy, spasticity, and brain abnormalities
Homo sapiens, GenCC gene-disease validity submissions

Identifier: MONDO:0030866

Genes (1):
- SHMT2 (serine hydroxymethyltransferase 2): limited (autosomal recessive, ClinGen) PMID:29323231 PMID:29364879; strong (autosomal recessive, Labcorp Genetics (formerly Invitae)) PMID:33015733; strong (autosomal recessive, PanelApp Australia) PMID:33015733; strong (autosomal recessive, G2P) PMID:33015733
